# MP:0009264 failure of eyelid fusion

Organism: Mus musculus
Source: Enrichr library MGI Mammalian Phenotype 2017
Set type: genes associated with a phenotype

Genes (16):
- Luzp1 (leucine zipper protein 1)
- Nfib (nuclear factor I/B)
- Alx3 (aristaless-like homeobox 3)
- Sec24b (SEC24 homolog B, COPII coat complex component)
- Ppp1r13l (protein phosphatase 1, regulatory subunit 13 like)
- Dsc1 (desmocollin 1)
- Jun (Jun proto-oncogene, AP-1 transcription factor subunit)
- Egfr (epidermal growth factor receptor)
- Adam17 (a disintegrin and metallopeptidase domain 17)
- Apaf1 (apoptotic peptidase activating factor 1)
- Tcf7l1 (transcription factor 7 like 1 (T cell specific, HMG box))
- Limk2 (LIM domain kinase 2)
- Lrp6 (low density lipoprotein receptor-related protein 6)
- Nectin1 (nectin cell adhesion molecule 1)
- Osr2 (odd-skipped related 2)
- Vangl2 (VANGL planar cell polarity 2)
